# transcription by RNA polymerase III

Organism: Dictyostelium discoideum
Source: Gene Ontology annotations
Aspect: biological process
Evidence codes: IBA biological aspect of ancestor; IEA electronic annotation; ISS sequence or structural similarity

The synthesis of RNA from a DNA template by RNA polymerase III, originating at an RNAP III promoter.

Genes annotated directly (11):
- DDB_G0288665 (hypothetical protein): involved in, IEA
- DDB_G0288663 (hypothetical protein): involved in, IEA
- brf1 (TATA box-binding protein-associated factor, RNA polymerase III, subunit 2): acts upstream of or within, ISS PMID:17923679 | involved in, IBA
- rpc34 (RNA polymerase III subunit): acts upstream of or within, ISS | involved in, IEA
- tbpA (TATA-binding protein): acts upstream of or within, ISS PMID:15769249
- rpc19 (hypothetical protein): acts upstream of or within, ISS | involved in, IBA
- rpc4 (RNA polymerase III subunit): acts upstream of or within, ISS | involved in, IEA
- DDB_G0275091 (hypothetical protein): involved in, IBA
- TFIIIC3 (transcription factor IIIC-gamma subunit): involved in, IEA
- DDB_G0275127 (hypothetical protein): involved in, IEA; IBA
- rpc9 (RNA polymerase III subunit): involved in, ISS

Genes annotated directly: acts upstream of or within, ISS (7):
rpa5, rpb10, rpb12, rpb5, rpb8, rpc1, rpc5

Further genes annotated to more specific terms (15):
- rpb6 (RNA polymerase I core subunit)
- DDB_G0274687 (hypothetical protein)
- DDB_G0273679 (hypothetical protein)
- mybL (hypothetical protein)
- rpc11 (RNA polymerase III subunit)
- DDB_G0273231 (hypothetical protein)
- DDB_G0279565 (hypothetical protein)
- rpc25-1 (RNA polymerase III subunit)
- gtf3c5 (transcription factor IIIC-epsilon subunit)
- DDB_G0290591 (winged helix DNA-binding domain-containing protein)
- rpc25-2 (RNA polymerase III subunit)
- bdp1 (myb domain-containing protein)
- rpc2 (RNA polymerase III, second largest subunit)
- DDB_G0285635 (hypothetical protein)
- DDB_G0293830 (hypothetical protein)

Identifier: GO:0006383
Synonyms: transcription from Pol III promoter; transcription from RNA polymerase III promoter
Parent terms: is a DNA-templated transcription
Child terms with annotated genes: transcription initiation at RNA polymerase III promoter (13); termination of RNA polymerase III transcription (3); 5S class rRNA transcription by RNA polymerase III (3); snRNA transcription by RNA polymerase III (5); tRNA transcription by RNA polymerase III (5)
